# transition between fast and slow fiber

Organism: Homo sapiens
Source: Gene Ontology annotations
Aspect: biological process
Evidence codes: IEA electronic annotation; ISS sequence or structural similarity

The process of conversion of fast-contracting muscle fibers to a slower character. This may involve slowing of contractile rate, slow myosin gene induction, increase in oxidative metabolic properties, altered electrophysiology and altered innervation. This process also regulates skeletal muscle adapatation.

Genes annotated directly (3):
- ACTN3 (actinin alpha 3): involved in, ISS; IEA
- MIR208B (microRNA 208b): involved in, ISS (occurs in soleus muscle)
- MIR499A (microRNA 499a): involved in, ISS (occurs in soleus muscle)

Identifier: GO:0014883
Synonyms: transition between fast and slow fibre; transition fast-slow fiber; transition fast-slow fibre
Parent terms: is a regulation of skeletal muscle adaptation
